regulation of cytokinesis (GO:0032465)
Caenorhabditis elegans, WormEnrichr library Coexpression Predicted GO Biological Process 2018

Set type: genes predicted for the term from their co-expression with genes already linked to it

Genes (151):
abi-1, act-2, ani-1, apx-1, ari-1.4, asfl-1, atx-3, bath-41, bath-42, bub-3, C04B4.2, cdc-25.1, cdc-48.1, cdk-1, ced-2, ced-3, ced-9, cgh-1, chin-1, chk-1, cpar-1, cpb-3, cpna-3, crml-1, crn-1,
cyb-1, cyb-2.1, cyb-2.2, cye-1, cyk-4, daf-18, dscc-1, dsh-2, ebp-2, efl-1, eif-2A, ergo-1, exo-3, F40F8.11, F52B5.2, F56F11.4, fem-2, fem-3, fsn-1, fzy-1, gfat-2, gla-3, gld-1, gld-3, glp-1,
gmpr-1, gon-14, gpd-1, gpd-4, hat-1, hda-1, hmg-12, hop-1, hrpk-1, hsr-9, hxk-1, icp-1, ifet-1, ima-1, ima-2, inx-22, lex-1, lin-54, marc-3, mcm-10, mcm-4, mcm-7, mdt-8, meg-1, meg-2,
meg-3, meg-4, mei-1, mes-1, mex-1, mex-5, mex-6, mig-5, mlh-1, mre-11, mrg-1, nasp-2, nos-1, npp-19, num-1, oma-2, ooc-3, orc-1, pbs-1, pcn-1, pgap-1, pgm-3, pie-1, pig-1, pigv-1,
plk-1, pold-1, pos-1, ptr-2, puf-3, puf-5, puf-6, pup-2, rad-51, ran-1, rcor-1, rfc-3, rme-2, rnp-8, rnr-1, rpa-2, rpn-9, rpt-1, rpt-2, rpt-5, samp-1, sel-10, sip-1, snpc-1.2, spn-4,
sqv-5, sqv-7, srdf-3, sun-1, sup-17, swsn-2.2, T19H12.2, tba-1, tba-2, tbc-20, tbp-1, tdpt-1, tsp-12, ubc-9, ubq-1, ulp-2, usip-1, wee-1.3, zen-4, zif-1, zipt-11, zipt-2.4, zipt-7.1, zwl-1, zyg-11,
zyg-12
